# CREB3L3 (cAMP responsive element binding protein 3 like 3)

Organism: Homo sapiens
Source: ChEA3 tissue library, skin
Content: genes co-expressed with the factor in samples of this tissue

Co-expressed genes (300):
APOC3, C11orf86, NR0B2, ALDOB, PRODH2, FGL1, XPNPEP2, SLC6A13, VTN, AKR7A3, FGA, PKD2L1, APOA1, FGB, AGT, SLC2A2, HNF1A, GSTA2, FOXA3, IHH, HNF4A, APOB, SERPINC1, ABCB1, CLRN3,
TM4SF4, PLA2G12B, LYZL6, UGT1A9, EPS8L3, FABP1, APOA4, ACE2, GSTA10P, CYP2A6, UGT1A2P, MTTP, AGXT2, ERICH4, DIO1, RNF186, LBP, SERPINA1, IGSF23, HABP2, CDHR2, ENPP7, DIRC3, HAO1, SLC13A2,
SLC17A3, FGG, MUC17, C1QTNF8, TMIGD1, GBA3, RP11-407N17.3, ALPI, CEACAM18, ABCG8, CDHR5, ELK2BP, CTD-2278I10.6, CCL25, RP11-126O22.9, RP11-126O22.4, RP11-126O22.6, RP11-126O22.11, GUCA2A, RP11-126O22.10, OR1R1, AC079776.6, RP11-261C10.8, RP11-320N7.1, CYP4F27P,
POM121L3P, LCT, KRT8P20, GAGE13, VN1R13P, REG1B, PPBPP2, HSD3BP4, RIPPLY1, KRT8P7, OR2R1P, MRPS21P1, SLC6A19, SMIM24, DPYS, RP11-388G3.1, MEP1A, RARRES2P6, AQP10, RP11-329N22.2, IGKV1OR10-1, RP11-738O11.13, PRAMEF31P, GAGE12H, ACY3,
RP11-368M16.5, RP11-486O13.3, CACYBPP3, RHBDF1P1, RP11-164C12.1, SERBP1P4, UGT2A3, RP11-402P6.12, CRISP1, CLLU1-AS1, RBP2, ZC2HC1B, RP11-166N6.3, SNX18P9, URAD, BTN1A1, CYP2C19, ALB, MYO1A, C4orf51, CTC-295J13.3, SUSD2, UGT2B17, RP4-809F18.1, Z83313.1,
RP11-747H12.3, OR8B12, SI, MEP1B, RP1-4G17.5, NTSR2, IGFBP1, RP11-494M8.1, RP11-314A15.2, ORM1, OTOGL, LL22NC03-24A12.9, HGD, RP5-837I24.1, CLDN2, RP11-40A7.2, HP, GPA33, RPL13P4, CSPG4P3Y, CTB-23I7.2, CUBNP2, POLR2MP1, ACSL5, UTS2,
GUCA2B, AC010646.3, SLC28A1, RP11-1094M14.7, TIGD4, RP11-290H9.2, DPEP1, RP6-159A1.2, CSPG4P4Y, AQP8, HPD, RBP4, AOC1, NIP7P2, AC018892.9, ZNF402P, ANO2, PKDREJ, ASPDH, NTAN1P3, MTATP8P2, FCAMR, CLTRN, BAAT, CXorf49,
CXorf49B, PPBP, PASD1, RP11-433A19.2, CATSPERZ, RP11-365H23.1, ABCC2, DKKL1, KRT8P31, CKS1BP6, OR5B19P, BNIP5, AC108059.4, YBX3P1, CRIPTOP7, PAICSP6, SPANXN3, VCX, TRPV5, TMEM82, SMLR1, AC114812.5, APOM, FATE1, CYP3A4,
CTD-2008P7.6, ZNF511-PRAP1, MUC3A, MYO7B, RP11-112J1.1, SERPINA6, ITIH2, RHOT1P2, CBX3P1, RP11-535M15.2, RGS16, TLX1, GAGE2A, RP4-595K12.2, AQP7P2, TM4SF18, CYP2A7, AQP7P4, PRAMEF2, CTBP2P7, UGT1A1, ENTPD8, F2RL1, CYCSP45, RCC2P4,
OC90, CD300A, RP11-446H18.1, TMEM207, CLRN2, RP11-146E13.5, AKAP12, OR13C6P, PAICSP4, IGF2R, ISX, SPMAP2, CALCA, TMT1B, SCN3A, SNHG32, RP11-566F5.1, RP11-81A1.3, RP11-141P6.1, TFPI2, SOFU1, AC009014.3, NOP14, CPNE6, MGAM,
ENTPD7, NAT2, GLRX3P2, KCNH3, PRPF6, SLC39A5, FMC1-LUC7L2, CCNP, RP11-193H5.7, FEV, NR1H4, URAHP, SOX8, GLTPD2, PCK1, TMEM252, BTNL8, U82695.5, GLYATL1, CALR4P, RP11-702C7.2, KRT18P15, TPM3P8, F8A2, HKDC1,
CNGA3, AC005077.14, AOX1, EFNA2, WBP1, NHP2P1, VDAC1P8, UGT1A5, RP11-488L18.3, TUBA3C, C1orf115, KIR2DS2, RP11-351E7.2, PTPRH, ADCY1, CLCA1, HNRNPA1P46, CTD-2083E4.5, RP4-663N10.2, RP11-341D18.2, FOLH1, RP11-815D16.1, KRT18P34, NHERF4, RP5-875O13.6
